Set: hsa-miR-1321
Species: Homo sapiens
Database: Harmonizome dataset TargetScan Predicted Conserved microRNA Targets
Description: microRNA 1321. microRNAs (miRNAs) are short (20-24 nt) non-coding RNAs that are involved in post-transcriptional regulation of gene expression in multicellular organisms by affecting both the stability and translation of mRNAs. miRNAs are transcribed by RNA polymerase II as part of capped and polyadenylated primary transcripts (pri-miRNAs) that can be either protein-coding or non-coding. The primary transcript is cleaved by the Drosha ribonuclease III enzyme to produce an approximately 70-nt stem-loop precursor miRNA (pre-miRNA), which is further cleaved by the cytoplasmic Dicer ribonuclease to generate the mature miRNA and antisense miRNA star (miRNA*) products. The mature miRNA is incorporated into a RNA-induced silencing complex (RISC), which recognizes target mRNAs through imperfect base pairing with the miRNA and most commonly results in translational inhibition or destabilization of the target mRNA. The RefSeq represents the predicted microRNA stem-loop. [provided by RefSeq, Sep 2009] (NCBI Entrez Gene Database, 100302171)
Link: http://www.targetscan.org/cgi-bin/targetscan/vert_70/targetscan.cgi?mirg=hsa-miR-1321
Set type: microRNA
Association: target gene-microRNA associations predicted using conserved miRNA seed sequences
Measurement: association by computational motif search

Genes (292):
ATP6V0D1, NIT1, ARL5A, DOP1B, SWT1, DTX1, OPA3, ABCG4, NGF, ADAMTS4, PHF8, C5orf63, GAL3ST3, TNRC6B, LRRC20, NDST2, DLGAP4, DHX15, OTULIN, CBX5, SAMD4A, HOXC10, BZW1, GABARAP, TTLL4,
ABHD4, UBE2D3, BAHD1, TGOLN2, KLHL9, ERLIN2, FBXO27, SLC30A7, RUNX1T1, DDN, PIANP, RPRD2, GPC6, PARM1, MBD6, MTA2, SLMAP, KCTD16, QKI, IKBKE, DMBX1, SYNGR3, IL2RG, PTPRO, CDCA5,
DCAF11, LRRC59, GATAD2B, SUSD6, DLG3, ACVR2A, TTC4, CCL11, ANTXR1, PRKAR1A, SMARCD1, IMPDH1, C20orf96, CXCR2, SUPT5H, GUCA1A, UBE2Q1, RTKN, NRIP3, FOXO4, NAV2, UBE3A, DMWD, TIMP3, CCDC87,
KCNE5, VAPB, RASSF5, C12orf43, CEP128, CTXN1, MEF2D, PPP2R5D, SURF4, ARHGDIB, DUSP16, PRAF2, DLGAP2, F11R, ENOX2, OSCAR, MARK2, SLC22A17, SLC26A9, NHLH1, TUFT1, FRAT1, MYRF, ITM2C, COXFA4L2,
HPCA, ZMYM3, DLX3, KRTAP10-9, CDK2AP2, ARK2C, SEPTIN3, ATP1B2, CADM3, XKR8, MARCHF10, MYH14, CXCR3, NOVA2, DAPK1, CMTM4, KCNC4, RNASEH2C, FXR2, SLC2A3, UPK2, C2CD2L, AGBL5, SINHCAF, CACNA1E,
IFFO2, TPM3, JPH4, NLGN3, FAM131B, SFXN2, ASB15, MNT, BARX2, EFNA3, GGCX, SUFU, ARHGAP19, ACADSB, WNT1, RHBDL3, TTC1, ORAI3, ERF, ELF3, ABI3BP, BICDL1, ELFN2, PIK3R3, ATOSB,
TFEB, BSN, GALNT6, ITGA5, PIGR, VEGFA, PDLIM5, KIAA1210, ELL, ANKRD23, LASP1, ABLIM1, HSPBP1, GALNT16, AP2A1, TRIM3, ATOH8, BCAM, GNAT1, TEKTL1, HRH3, FKBP8, THTPA, EBF4, DEDD,
CACNG4, TTYH2, MVB12B, RETREG2, SMTNL2, PMM2, LY6G5C, TMPPE, TPPP3, SMG5, PGAM1, SPOCK2, ZBTB7B, PCIF1, ANKRD52, AKT3, RGS3, HOXC6, ZNF710, CHRM1, TSPAN9, BCL2L1, ITGAL, CBX6, UQCC1,
DNAJB2, AIF1L, PTPN3, LENG8, CSNK1G1, RASL10B, NR1H2, TNS1, KCNK15, GLIS2, PAX8, MED1, IGFBP5, SZRD1, STARD3, PSD3, EFNB1, AGFG2, ZNF541, MED13, RAB11B, DBP, CSRNP3, IQSEC2, KPNA6,
GNB4, KRT80, TBC1D13, HELZ2, SLC17A5, BTBD9, NOL4L, TEAD3, MLEC, AGAP2, SYT11, TOMM40, HTT, PAPPA, PICK1, MMP19, PRR3, SYT13, SYP, VCP, CDC42SE1, ST7L, SOX13, AGRN, ATXN7L3,
SSPN, CNP, CDH24, DUSP7, LZTS1, RBMS1, ANKRD28, TAP2, ADGRL1, ZFX, IDS, FOXP4, MAP3K3, ASIC1, CYB5R5, ARC, GPR173, GIGYF2, ATXN1, WASF2, VAX1, CBX2, KATNIP, MAFG, C6orf89,
LYNX1, KCNA6, LDLRAD2, WDTC1, FRS2, CHTF8, NFIX, NMT1, STIMATE, MSI1, VPS53, KSR2, RNF222, POU2F1, CTDSP2, MTMR3, RIMS4
